# 5S rRNA binding

Organism: Nakaseomyces glabratus CBS 138
Source: Gene Ontology annotations
Aspect: molecular function
Evidence codes: IEA electronic annotation

Binding to a 5S ribosomal RNA, the smallest RNA constituent of a ribosome.

Genes annotated directly (1):
- CAGL0G10021g: enables, IEA

Identifier: GO:0008097
Parent terms: is a rRNA binding
